Relations of Homo sapiens TMEM86A in MSigDB transcription factor motif sets, through Pathway Commons

TMEM86A has its expression controlled by AR; ATF1; ATF4; CBFA2T2; CBFA2T3; CREB1; E4F1; FOXM1; FOXN1; GTF2A1; GTF2A2; MAZ; MYC; NR3C1; PAX3; PGR; REPIN1; RUNX1; RUNX2; TEAD1.